Disease: Corneal pannus
Species: Homo sapiens
Database: DisGeNET, all sources
UMLS: C0155094
Class: Disease or Syndrome

Score below 0.1, mostly text-mined (66):
- IL1B (interleukin 1 beta)
- TNF (tumor necrosis factor)
- VEGFA (vascular endothelial growth factor A)
- MMP9 (matrix metallopeptidase 9)
- CDH11 (cadherin 11)
- CTSK (cathepsin K)
- IL1A (interleukin 1 alpha)
- IL17A (interleukin 17A)
- MMP3 (matrix metallopeptidase 3)
- PAX6 (paired box 6)
- TNFSF11 (TNF superfamily member 11)
- ADAM8 (ADAM metallopeptidase domain 8)
- ADM (adrenomedullin)
- BTF3P11 (basic transcription factor 3 pseudogene 11)
- TSPO (translocator protein)
- CAV1 (caveolin 1)
- CD19 (CD19 molecule)
- CD40 (CD40 molecule)
- CD68 (CD68 molecule)
- CRP (C-reactive protein)
- F3 (coagulation factor III, tissue factor)
- FGF2 (fibroblast growth factor 2)
- FN1 (fibronectin 1)
- MTOR (mechanistic target of rapamycin kinase)
- GLI1 (GLI family zinc finger 1)
- GPR39 (G protein-coupled receptor 39)
- HOXC6 (homeobox C6)
- HES1 (hes family bHLH transcription factor 1)
- ICAM1 (intercellular adhesion molecule 1)
- IGFBP7 (insulin like growth factor binding protein 7)
- CXCL8 (C-X-C motif chemokine ligand 8)
- IL9 (interleukin 9)
- IL9R (interleukin 9 receptor)
- IL13 (interleukin 13)
- ITGA2 (integrin subunit alpha 2)
- CD46 (CD46 molecule)
- MMP2 (matrix metallopeptidase 2)
- MMP14 (matrix metallopeptidase 14)
- NOS2 (nitric oxide synthase 2)
- NOTCH1 (notch receptor 1)
- TNFRSF11B (TNF receptor superfamily member 11b)
- PROC (protein C, inactivator of coagulation factors Va and VIIIa)
- PTHLH (parathyroid hormone like hormone)
- S100A4 (S100 calcium binding protein A4)
- SAA3P (serum amyloid A3, pseudogene)
- MAP3K7 (mitogen-activated protein kinase kinase kinase 7)
- TIMP1 (TIMP metallopeptidase inhibitor 1)
- TIMP2 (TIMP metallopeptidase inhibitor 2)
- TIMP3 (TIMP metallopeptidase inhibitor 3)
- NR2C2 (nuclear receptor subfamily 2 group C member 2)
- VEGFC (vascular endothelial growth factor C)
- TNFSF10 (TNF superfamily member 10)
- IER3 (immediate early response 3)
- ADIPOQ (adiponectin, C1Q and collagen domain containing)
- ADAMTS4 (ADAM metallopeptidase with thrombospondin type 1 motif 4)
- ADAMTS3 (ADAM metallopeptidase with thrombospondin type 1 motif 3)
- ADAMTS5 (ADAM metallopeptidase with thrombospondin type 1 motif 5)
- MMRN1 (multimerin 1)
- IL17B (interleukin 17B)
- ISYNA1 (inositol-3-phosphate synthase 1)
- PPAN (peter pan homolog)
- COL18A1 (collagen type XVIII alpha 1 chain)
- ADAMTS12 (ADAM metallopeptidase with thrombospondin type 1 motif 12)
- CTHRC1 (collagen triple helix repeat containing 1)
- PPAN-P2RY11 (PPAN-P2RY11 readthrough)
- TRAP
